Organism: Homo sapiens
Source: Harmonizome dataset GO Molecular Function Annotations
Set type: molecular function
Association: gene-molecular function associations from curated gene annotations
Measurement: association by literature curation

Genes (588):
GTF2B, ARX, SMARCE1, NCOR1, LMO4, TCF3, ELF5, SFPQ, NFYA, FOXM1, ZNF277, ZNF513, BMAL2, SOX9, TAF9, THRA, ATF2, SPI1, NEUROD6, IRF2, SOX18, XBP1, FOXA1, SOX8, NR1I2,
DMRT1, MSX2, KLF15, TBP, EZH2, BRCA1, MIXL1, TP53, ESX1, CREB1, KLF11, CGGBP1, IRF4, CDX4, GRHL2, GSX1, PITX3, MBD3, E2F4, STAT3, ATF5, NR1H2, STAT5B, NRIP1, FOXN4,
NEUROG1, RFX6, NR5A2, SIRT1, CC2D1B, ALX1, MKX, MSX1, RFX3, YY1, RUNX3, ARID5A, ELF4, DDIT3, MTA2, SMARCD2, NKX2-8, ATOH1, CREB3, SNCA, SMARCC1, ARHGAP35, HOXA5, RBPJ, TBX18,
NR6A1, TOP1, ELF3, RXRB, RBPJL, MEOX2, TP73, AR, FOSL1, LEF1, BHLHE40, SCX, ZNF281, ZNF431, BAHD1, PHB1, E2F2, E2F1, LMO2, ETV7, RFX8, GLIS2, GLI3, SMAD7, TNF,
PURA, CEBPA, HOXB3, TFAP2C, SMAD4, SUV39H1, NFIB, DPF2, HSF2, MEOX1, FOXK1, GLIS1, AHR, FOSL2, ZBTB16, ACTB, PAX6, NOBOX, MLXIPL, MYBL2, SAFB, TFAP2D, MYC, YBX1, CEBPD,
RUNX2, PAX8, BHLHA15, HNRNPU, GABPB2, SMARCA4, KLF1, ZNF639, AIRE, VDR, FOXP4, TFAP2E, SOX5, CALCOCO1, IRF3, WBP2, DMRT2, PHOX2A, GATA5, GADD45A, NKX6-1, SOX4, ETV2, ATMIN, CREBBP,
PAX4, ELL3, DBP, CREM, ZNF219, CBX4, EAF2, FOXA3, HOXD9, KMT2A, FOXF1, CRY2, PAX2, NR2F1, RFX1, HNRNPK, POU4F3, ZNF516, TFAP2A, FOXC2, TBXT, GLIS3, TAF2, BARX2, SMAD2,
ETS2, HINFP, ARID3A, H2AZ1, CRY1, SATB1, WT1, MYOD1, PER2, TOX3, RFX7, NFATC2, NANOG, CARF, MYBBP1A, XRCC5, TIPARP, ATF3, BASP1, HOXC11, MAFK, RB1, PITX2, ASH2L, WNT1,
RAI1, PPARG, ZNF335, STAT5A, NR3C1, POU4F2, ETV6, HMGA2, CUX1, RPTOR, NONO, ESRRA, RCOR1, POU2F3, NFATC4, NR1H3, E2F3, HNF1A, SMARCC2, ATF6, ETV1, DMRTC2, NFATC3, PHOX2B, NACC2,
SIN3A, LDB1, SMARCA2, PRMT5, UHRF1, MEF2D, BCL11B, BRD7, HOXD8, CREB3L2, ONECUT2, HHEX, HNRNPL, SMAD6, SMYD3, E2F7, WNT11, NR1H4, PLAGL1, TFAP4, TAF7, RBBP4, NRF1, YBX3, FOXA2,
TFE3, TBX19, GATA6, NFYB, BATF3, MEIS1, NFE2L1, ARID4B, USP3, MZF1, TAF5, MYOG, CTNNB1, JUN, TBL1X, ZIC3, CREB3L3, TAF1, NPAS4, NLRC5, NOTCH1, EP300, ZBTB14, MYF5, AGO2,
TFEB, SNAI1, NKX3-1, MYB, GCFC2, RARB, TCF7, EGR2, ZSCAN21, ZNF746, GATA1, PBX1, KLF4, PITX1, FOXC1, ERBB4, NRL, ESR2, DMRTB1, ARRB1, NKX2-1, STAT6, GABPA, HOXB5, MTF1,
CRX, NKX2-2, GFI1, BACH2, TAF1B, ELF1, HDAC5, FOXJ1, ELK1, TBX2, RUVBL2, GATA4, NCOA1, MACROH2A2, ZNF174, MBD2, DMRTA2, RARA, MEN1, ZNF148, FOXO3, MYF6, MUC1, YAP1, SOX11,
ONECUT3, REST, SOX3, SP1, TBX20, FOXK2, NR1I3, SOX7, MAF1, MAZ, HAND2, CTCFL, TBL1XR1, PLAG1, NFIL3, TAF7L, SMAD1, IRF7, MED12, RXRG, SOX17, NFE2L2, GCM1, OVOL1, EGR1,
THRAP3, KLF10, ZBTB4, PGR, SMAD5, OTX2, XRN2, ACTL6A, NR2F6, NR4A2, HEYL, BCL11A, ARNT, FOXP2, SMAD3, USF2, PSPC1, BCOR, PAX9, ATF1, MRTFA, ETV5, RELB, ESRRG, KLF5,
ZGPAT, NEUROD1, HOXA10, TBX15, ETV4, HES1, FOXD3, HNF1B, ESRRB, CITED1, LONP1, KMT2D, AKNA, MITF, CTCF, BHLHE41, SUV39H2, SREBF2, HDAC2, NFIC, CEBPZ, CEBPB, SOX1, AEBP1, TCF21,
MSC, PTF1A, CEBPE, EOMES, RELA, KDM1A, ATF4, PDX1, TBR1, RBMX, BMAL1, FOXF2, ZNF350, ATF6B, SKIL, MYPOP, E4F1, ARID5B, NEUROD2, MEF2A, SETX, NKX3-2, CCNT1, RAX, TCF7L1,
CDX1, IRF1, DMRT3, TBX21, SREBF1, BCL6, CHD2, NR1D2, FOS, PPARA, SOX6, CREB3L1, EN1, MXD1, ARID4A, RFX4, REL, TWIST1, HDAC4, TCF4, MYT1, PER1, MTERF3, JUND, KLF12,
ZNF536, TCF12, POU1F1, NKX2-5, ISL1, NFYC, CDK5RAP2, TNRC18, MTERF2, ZNF750, GATA3, KDM6A, STAT1, MTA1, MLX, NFE2L3, ZNF217, HOXA7, TCF7L2, NFAT5, GABPB1, ELK4, FEZF2, HNF4A, NFXL1,
HDAC1, EHF, ARID3B, DMRTA1, WNT5A, KDM3A, KLF17, ZNF395, CDX2, ASCL1, CHD4, AGO1, GATAD2B, TBX5, PRDM5, ESR1, BACH1, SOX12, RARG, SRF, NEUROG2, NFATC1, TRIM24, NFIA, FOXP3,
NEUROG3, MEF2C, GRHL1, DDN, ASCL2, RXRA, FOXD1, PRDX5, NFKB2, SIX1, TBX3, FOXI1, PAXBP1, HSF1, TP63, XRCC6, NR1D1, TXK, CDK9, PAX5, HNRNPC, CIITA, TFAM, NPAS2, MNT,
MTOR, FOXJ2, HMGB2, SOX2, ZKSCAN3, ATXN3L, CIART, RNF10, E2F8, TGIF1, FUBP3, HDAC6, MEIS2, FLI1, INSM1, RFX5, PROX1, PRDM1, OTX1, GLI1, CARM1, SIX3, RFX2, TAL1, RORA,
DHX36, SOX10, MACROH2A1, NFX1, CC2D1A, RREB1, PARK7, TFAP2B, CUX2, DLX4, POU4F1, ELK3, DLX5, RBBP5, GATA2, IFI16, RUNX1, MESP1, GLMP, AEBP2, SMARCB1, NFKB1, MYOCD, JUNB, FOXH1,
ZEB1, CREB3L4, HAND1, MED1, CLOCK, NHLH1, PCGF6, SP3, FEZF1, MYBL1, GZF1, HOXA13, GLI2

Gene list: transcription regulatory region dna binding
Interacting selectively and non-covalently with a DNA region that regulates the transcription of a region of DNA, which may be a gene, cistron, or operon. Binding may occur as a sequence specific interaction or as an interaction observed only once a factor has been recruited to the DNA by other factors. (Gene Ontology, GO_0044212)
Link: http://amigo.geneontology.org/amigo/term/GO:0044212
